KRT14
Homo sapiens, Harmonizome dataset Pathway Commons Protein-Protein Interactions

keratin 14, type I. This gene encodes a member of the keratin family, the most diverse group of intermediate filaments. This gene product, a type I keratin, is usually found as a heterotetramer with two keratin 5 molecules, a type II keratin. Together they form the cytoskeleton of epithelial cells. Mutations in the genes for these keratins are associated with epidermolysis bullosa simplex. At least one pseudogene has been identified at 17p12-p11. [provided by RefSeq, Jul 2008] (NCBI Entrez Gene Database, 3861)

Link: http://www.ncbi.nlm.nih.gov/gene/3861
Set type: interacting protein
Association: protein-protein associations from low-throughput or high-throughput protein-protein interaction data
Measurement: association by data aggregation

Genes (1354):
AAK1, AAMP, ABCD3, ACACA, ACACB, ACADM, ACADS, ACAT1, ACIN1, ACOT8, ACOX1, ACTA2, ACTB, ACTBL2, ACTL6A, ACTN1, ACTN4, ADGRF5, ADRA1B, AFG3L2, AGA, AGL, AGO1, AGO2, AGO3,
AGPAT5, AGRN, AHCTF1, AHCY, AHNAK, AHSA1, AHSG, AIFM1, AIMP1, AIMP2, AKAP8, ALB, ALDH1B1, ALDH2, ALDH3A2, ALDH9A1, ALDOC, ALPI, ALYREF, AMPD1, AMPD3, ANAPC1, ANK2, ANKFY1, ANP32A,
ANXA1, ANXA2, ANXA4, ANXA7, AOAH, AP1M1, AP2A1, AP2B1, AP2M1, AP4E1, APC, APOA1, APOA2, APOA4, APOB, APOBEC3B, APOC1, APOC2, APOC3, APOE, AQR, ARF1, ARFGEF2, ARG1, ARMC2,
ASAH1, ATAD3A, ATG16L1, ATG3, ATG4A, ATG4B, ATG7, ATM, ATP1A1, ATP1A2, ATP2A2, ATP5F1A, ATP5F1B, ATP5F1C, ATP5MG, ATP5PO, ATP6V1G2, ATXN10, ATXN2L, AURKA, AURKB, AZGP1, AZI2, BAG2, BAG4,
BCAP31, BCAR1, BCAR3, BCAS2, BCKDHA, BCL2L2-PABPN1, BCLAF1, BEND5, BMP2K, BRIX1, BUB3, C18orf32, C1QBP, C4A, C8orf33, CABLES1, CACNA1I, CACNA2D2, CAD, CALCOCO2, CALM1, CALML5, CALR, CAMK1D, CAMK2D,
CAMK2G, CAMKK2, CAMTA1, CAND1, CANX, CAPRIN1, CAPZA1, CAPZB, CARM1, CASC3, CAT, CAV1, CAVIN1, CBL, CBLB, CBR3, CBS, CCDC9, CCNT1, CCT2, CCT3, CCT4, CCT5, CCT6A, CCT7,
CCT8, CDC40, CDC42, CDC45, CDC5L, CDCA4, CDCP1, CDH12, CDK1, CDK3, CDK4, CDSN, CEBPZ, CEP44, CFB, CFD, CFH, CFL1, CHD4, CHKB, CHLSN, CHMP2A, CHMP4C, CHTOP, CIRBP,
CIZ1, CKAP2, CKAP4, CKB, CLASP1, CLCA2, CLIC1, CLINT1, CLTC, CLTCL1, CLU, CNN3, CNOT1, COA6, COL8A1, COPA, COPB1, COPB2, COPE, COPS5, CORO1C, COXFA4, CP, CPAP, CPSF1,
CPSF6, CPT1A, CRB1, CRK, CRKL, CRNKL1, CROT, CSE1L, CSNK2A1, CSNK2A2, CST3, CSTA, CSTB, CTNNA1, CTNNB1, CTNND1, CTPS1, CTR9, CTSA, CTSD, CUL1, CUL2, CUL3, CUL4B, CUL5,
CUL9, CWC15, CWC22, CYP2C8, CYP4Z2P, DAP3, DARS1, DAZAP1, DCD, DDB1, DDOST, DDR1, DDX1, DDX17, DDX20, DDX21, DDX24, DDX27, DDX39A, DDX39B, DDX3X, DDX41, DDX5, DDX6, DENND3,
DERL1, DGAT2L7P, DGKG, DHCR7, DHX15, DHX30, DHX33, DHX36, DHX57, DHX8, DHX9, DICER1, DKC1, DLAT, DLD, DLST, DMD, DNAAF4, DNAJA1, DNAJA2, DNAJA3, DNAJB1, DNAJC10, DNAJC13, DNAJC7,
DOCK7, DOCK8, DOK1, DOK7, DPF2, DSC1, DSC2, DSG1, DSG4, DSP, DST, DUT, DYNC1H1, DYNC1I2, DYNC1LI1, DYNC1LI2, DYNLL1, E2F3, EBNA1BP2, ECH1, ECPAS, EEA1, EEF1A1, EEF1A2, EEF1B2,
EEF1D, EEF1G, EEF2, EFNB1, EFTUD2, EGFR, EIF2AK2, EIF2B3, EIF3A, EIF3B, EIF3C, EIF3D, EIF3E, EIF3F, EIF3G, EIF3H, EIF3I, EIF3L, EIF4A1, EIF4A3, EIF4G1, EIF5A, EIF5A2, EIF6, ELAVL1,
ELN, ENO1, ENO2, ENOX2, EPDR1, EPHA2, EPHB4, EPPK1, EPRS1, EPS15, ERBB2, ERH, ETF1, EVPL, EWSR1, EXOC6, EXOSC1, EXOSC10, EXOSC2, EXOSC3, EXOSC4, EXOSC9, EZR, F2, F7,
F8, FAM120A, FAM91A1, FASN, FASTKD4, FAU, FBL, FBXO22, FER, FGA, FGFR1, FHL2, FLCN, FLG, FLG2, FLII, FLNA, FLNB, FLNC, FMR1, FN1, FNIP1, FOXK1, FOXK2, FTO,
FTSJ3, FUS, FYCO1, FYTTD1, G3BP1, G3BP2, GABARAP, GABARAPL1, GABARAPL2, GABBR1, GAK, GANAB, GAPDH, GAR1, GARIN5B, GARS1, GART, GCN1, GDF10, GEMIN4, GEMIN5, GFAP, GGH, GJC2, GLA,
GLO1, GM2A, GMDS, GMPPA, GMPS, GNL3, GOLGA2, GOLGB1, GPAM, GPC4, GPC6, GPD2, GPI, GPRC5A, GRAP2, GRB2, GRPEL1, GRSF1, GRWD1, GSK3A, GSK3B, GSN, GSTP1, GTF2I, GTF3C3,
GTPBP2, GTPBP3, GTPBP4, GUCY2F, GYG1, GYS1, H1-0, H1-1, H1-10, H1-2, H1-4, H2AC1, H2AC4, H2AC7, H2AZ2, H2BC13, H2BC21, H2BC7, H3-4, H4C6, HACD3, HADHA, HADHB, HAT1, HBA2,
HCFC1, HCFC2, HDAC1, HDAC6, HEBP1, HELLS, HERC2, HLA-B, HLTF, HMGB1, HNRNPA0, HNRNPA1, HNRNPA2B1, HNRNPA3, HNRNPAB, HNRNPC, HNRNPCL1, HNRNPD, HNRNPDL, HNRNPF, HNRNPH1, HNRNPH2, HNRNPH3, HNRNPK, HNRNPL,
HNRNPM, HNRNPR, HNRNPU, HNRNPUL1, HNRNPUL2, HP, HP1BP3, HPRT1, HPX, HRNR, HSD17B10, HSD17B4, HSDL2, HSP90AA1, HSP90AA2P, HSP90AB1, HSP90AB2P, HSP90B1, HSPA1B, HSPA1L, HSPA4, HSPA4L, HSPA5, HSPA6, HSPA7,
HSPA8, HSPA9, HSPB1, HSPD1, HSPE1, HSPH1, HTATSF1, HUWE1, HYOU1, IARS1, ICAM4, IDS, IGDCC4, IGF2BP1, IGF2BP2, IGF2BP3, IGHA1, IGHG1, IGHG2, IGHM, IGKC, IGKV1-5, IGLC1, IGLL1, IKBKE,
ILF2, ILF3, IMMT, IMPA1, IMPDH2, INPPL1, INTS3, INTS5, INTS6, IPO5, IPO7, IQCB1, IQGAP1, IQGAP2, IQSEC1, IRGQ, IRS4, ITGA2, ITGB1, ITGB4, ITGB5, ITIH1, JARID2, JUN, JUP,
KARS1, KAT2A, KBTBD6, KCNH2, KCNMA1, KDM1A, KEAP1, KHDRBS1, KHSRP, KIAA0232, KLB, KLHL12, KLK3, KPNA2, KPNB1, KRT1, KRT10, KRT13, KRT15, KRT16, KRT17, KRT18, KRT19, KRT2, KRT24,
KRT27, KRT3, KRT31, KRT32, KRT33B, KRT35, KRT4, KRT5, KRT6A, KRT6B, KRT6C, KRT7, KRT71, KRT73, KRT75, KRT76, KRT77, KRT78, KRT8, KRT80, KRT81, KRT82, KRT85, KRT9, KTN1,
KYAT3, L3MBTL3, LAMB2, LANCL1, LARP1, LARP4B, LARS1, LAT, LBR, LDB3, LDHA, LETM2, LGALS3BP, LGALS7B, LGMN, LIMA1, LIN7A, LLGL1, LMNA, LRPPRC, LRRC15, LRRC47, LRRC59, LSM12, LSM2,
LTBP4, LTV1, LUC7L2, LYAR, LYZ, MAGOH, MAGOHB, MAP1A, MAP1B, MAP1LC3A, MAP1LC3B, MAP1S, MAP3K11, MAP4, MAP7, MAP7D1, MAPK14, MAPK8, MARK1, MARK2, MARK3, MARK4, MARS1, MAT2A, MATR3,
MCCC1, MCCC2, MCM3, MCM5, MDH2, MDM2, MDN1, MELK, MET, MIA2, MIF, MKI67, MLEC, MMP2, MOV10, MPP2, MRE11, MRPL12, MRPS11, MRPS14, MRPS22, MRPS27, MSH2, MSH6, MTAP,
MTHFD1, MTHFD1L, MTPN, MTREX, MVP, MYBBP1A, MYCBP2, MYH9, MYL4, MYL6, MYLK3, MYO1B, MYO1C, MYO6, NACA, NAP1L1, NAP1L4, NAT10, NBR1, NCAPG, NCBP1, NCOA3, NCOA5, NCOA7, NDUFS1,
NEDD4, NEDD8, NEK1, NEK9, NFKB1, NIF3L1, NIP7, NIPSNAP1, NIPSNAP2, NKRF, NLRC4, NME1, NME2, NOC2L, NOC3L, NOLC1, NOM1, NONO, NOP2, NOTCH3, NPHS1, NPLOC4, NPM1, NQO2, NSMAF,
NSUN2, NUAK1, NUCLEOLIN, NUDT1, NUDT16L1, NUDT21, NUFIP2, NUMA1, NUP205, NUP210, NUP214, NUP88, NUP93, NUP98, NXF1, OAT, OBSL1, OGT, OR2T6, OR3A2, OR8D2, P4HB, PABPC1, PABPC4, PABPN1,
PACS1, PAICS, PAIP2, PALB2, PAPPA, PARD3, PARP1, PC, PCBD1, PCBP1, PCBP2, PCCA, PCCB, PCDH1, PCED1B, PCLO, PCMT1, PCNA, PDCD6, PDCD6IP, PDE4B, PDHB, PDIA3, PDIA4, PDIA6,
PDPK1, PDXK, PDZRN4, PEBP1, PEF1, PEG3, PEX19, PF4V1, PFKP, PFN1, PFN2, PGAM2, PGAM5, PGAP1, PGK1, PHB1, PHB2, PHC3, PHGDH, PIGK, PIK3R2, PIM1, PIP, PKM, PKN1,
PKN2, PKP1, PKP2, PLA2G4F, PLAG1, PLEC, PLG, PLOD1, PLOD3, PLRG1, PLS3, PMM1, PNMA1, PNMA2, PNN, POF1B, POFUT2, POLG, POLR1A, POLR1C, POLR2A, POLR2E, POU5F1, PPA1, PPBP,
PPIA, PPIE, PPL, PPP1CC, PPP2CA, PPP2CB, PPP2R1A, PPP2R1B, PPP2R2B, PPP3CB, PPP4C, PRDX1, PRDX2, PRDX3, PRDX4, PRDX6, PRH2, PRKAA1, PRKAA2, PRKAB1, PRKAB2, PRKACA, PRKAG1, PRKAG2, PRKAR2A,
PRKCA, PRKCD, PRKCI, PRKCSH, PRKCZ, PRKDC, PRMT1, PRMT5, PRP4K, PRPF19, PRPF38B, PRPF39, PRPF4, PRPF40A, PRPF6, PRPF8, PRPH, PRRC2C, PRSS1, PRSS3, PRSS3P2, PSD4, PSMA2, PSMA4, PSMA6,
PSMA7, PSMB1, PSMB2, PSMB4, PSMB5, PSMC1, PSMC2, PSMC3, PSMC4, PSMC5, PSMC6, PSMD1, PSMD11, PSMD12, PSMD13, PSMD2, PSMD3, PSMD4, PSME3, PSPC1, PTBP1, PTEN, PTK2, PTK2B, PUF60,
PURA, PWP1, PXN, PYGL, PYM1, QARS, QPCT, QTRT2, R3HCC1, RAB11FIP5, RAB13, RAB15, RAB1A, RAB33B, RAB39A, RAB3GAP2, RAB7A, RACK1, RAD50, RAE1, RALY, RAN, RANBP2, RANBP3, RANBP6,
RANGAP1, RARS1, RASSF1, RASSF5, RB1, RBBP4, RBBP6, RBBP7, RBM12B, RBM14, RBM15, RBM15B, RBM22, RBM25, RBM28, RBM3, RBM34, RBM39, RBM4B, RBM7, RBM8A, RBMX, RBMXL1, RBMXL2, RBSN,
RCBTB1, RCC2, RCN2, RDX, RECQL4, RESF1, RFC1, RFC2, RFC4, RFC5, RFX7, RHOT1, RHOT2, RLF, RNMT, RNPS1, RO60, RPF2, RPL10, RPL10A, RPL10L, RPL11, RPL12, RPL13, RPL13A,
RPL14, RPL15, RPL17, RPL18, RPL18A, RPL19, RPL21, RPL22, RPL23, RPL23A, RPL24, RPL26L1, RPL27, RPL27A, RPL28, RPL3, RPL30, RPL31, RPL34, RPL35A, RPL36, RPL37A, RPL38, RPL4, RPL5,
RPL6, RPL7, RPL7A, RPL7L1, RPL8, RPLP0, RPLP1, RPLP2, RPN1, RPN2, RPS10, RPS11, RPS12, RPS13, RPS14, RPS15A, RPS16, RPS17, RPS18, RPS19, RPS2, RPS20, RPS21, RPS23, RPS24,
RPS25, RPS26, RPS27, RPS27L, RPS28, RPS29, RPS3, RPS3A, RPS4X, RPS5, RPS6, RPS6KA1, RPS6KA3, RPS6KA4, RPS6KA6, RPS7, RPS8, RPS9, RPSA, RPTN, RRBP1, RRP1, RRS1, RSL1D1, RTCB,
RTKN2, RTRAF, RUVBL1, RUVBL2, RYR2, S100A11, S100A16, S100A7, S100A8, S100A9, SAA4, SACK1H, SACS, SAFB, SAFB2, SAMHD1, SAP18, SCAF1, SCD, SCN5A, SDHA, SDHB, SEC23A, SEC23B, SEC24A,
SEC24B, SEC24C, SEC61A1, SERBP1, SERPINB12, SERPINB13, SERPINB2, SERPINB3, SERPINB4, SERPIND1, SERPING1, SERPINH1, SERTAD3, SERTAD4, SET, SETDB2, SETX, SF3A1, SF3B1, SF3B2, SF3B3, SF3B4, SFMBT1, SFN, SFPQ,
SGO2, SGPL1, SH3BP5, SHC1, SHMT1, SHOC2, SIK2, SIK3, SKA1, SKA2, SKA3, SLA2, SLC16A1, SLC16A3, SLC1A5, SLC25A10, SLC25A13, SLC25A3, SLC25A4, SLC25A5, SLC25A6, SLC27A4, SLC2A1, SLC3A2, SLC48A1,
SLC6A9, SLC9A8, SLK, SMARCA1, SMARCA4, SMARCB1, SMARCC1, SMARCC2, SMC1A, SMC2, SMC4, SMPD4, SNRNP200, SNRNP27, SNRNP40, SNRNP70, SNRPA, SNRPA1, SNRPB, SNRPB2, SNRPC, SNRPD1, SNRPD2, SNRPD3, SNRPE,
SNRPF, SNRPG, SNW1, SON, SORBS3, SP1, SPAST, SPATA31A7, SPEF2, SPR, SPTAN1, SPTBN1, SQSTM1, SRP14, SRP9, SRPK1, SRPX, SRRM1, SRRM2, SRRT, SRSF1, SRSF10, SRSF11, SRSF12, SRSF2,
SRSF3, SRSF4, SRSF5, SRSF6, SRSF7, SRSF8, SRSF9, SSB, SSBP1, SSR4, ST13, STAT3, STAU1, STBD1, STIP1, STK10, STK3, STK33, STK4, STRAP, STRBP, STT3A, SUB1, SUGP2, SUMO1,
SUMO2, SUMO3, SUN2, SUPT16H, SURF4, SYK, SYNCRIP, TAF15, TAGLN2, TANK, TARDBP, TBC1D15, TBC1D19, TBC1D2B, TBK1, TBKBP1, TCERG1, TCF7L2, TCHP, TCP1, TECR, TEFM, TENM3, TEX10, TF,
TFG, TFRC, TGM1, TGM3, TGM4, THOC2, THOC6, THRAP3, TIA1, TIAL1, TIAM1, TIMM50, TLN2, TMC1, TMED10, TMED2, TMED9, TMEM160, TMEM33, TMPO, TNIK, TNK1, TNK2, TNPO1, TNRC6B,
TNS3, TNXB, TOP1, TP53BP1, TPI1, TPR, TRA2A, TRA2B, TRADD, TRAP1, TRAPPC11, TRIM21, TRIM23, TRIM28, TRIM29, TRIM41, TRIM45, TRRAP, TSC22D1, TSLIG3A, TSR1, TSR2, TTBK2, TTN, TTPAL,
TTR, TUBA1A, TUBA1B, TUBA1C, TUBA3C, TUBA4A, TUBB, TUBB1, TUBB2A, TUBB3, TUBB4B, TUFM, TUT4, TXN, U2AF1, U2AF2, U2SURP, UBA5, UBA52, UBASH3B, UBB, UBC, UBE2L3, ULK3, UNC79,
UNC80, UPF1, UTRN, VCP, VDAC2, VIM, VSIG8, VTN, WBP2, WDFY3, WDR11, WDR45B, WDR48, WDR5, WDR62, WDR77, WRN, XAB2, XPNPEP3, XPO1, XPOT, XRCC5, XRCC6, XRN2, YAE1,
YBEY, YBX1, YBX3, YES1, YLPM1, YTHDC1, YTHDC2, YTHDF2, YWHAB, YWHAE, YWHAG, YWHAQ, YWHAZ, ZBED4, ZC3H11A, ZC3H13, ZC3H14, ZC3H4, ZC3HAV1, ZC3HAV1L, ZCCHC8, ZNF148, ZNF207, ZNF232, ZNF292,
ZNF300, ZNF326, ZNF510, ZNF638
